PARP7-IN-16 (free base)
Homo sapiens, Probes & Drugs

Targets (5):
- TIPARP (TCDD inducible poly(ADP-ribose) polymerase): cellular pActivity 9.68
- PARP1 (poly(ADP-ribose) polymerase 1): biochemical pActivity 8.72; cellular pActivity 9.03
- PARP8 (poly(ADP-ribose) polymerase family member 8): biochemical pActivity 7.89
- PARP2 (poly(ADP-ribose) polymerase 2): biochemical pActivity 9.08; cellular pActivity 9.06
- PARP3 (poly(ADP-ribose) polymerase family member 3): cellular pActivity 7.29
